RPL14
Homo sapiens, miEAA, miRTarBase mature

microRNAs (89):
- hsa-miR-100-5p
- hsa-miR-106a-5p
- hsa-miR-106b-5p
- hsa-miR-1285-3p
- hsa-miR-150-5p
- hsa-miR-15a-5p
- hsa-miR-15b-5p
- hsa-miR-16-5p
- hsa-miR-17-5p
- hsa-miR-181a-5p
- hsa-miR-186-3p
- hsa-miR-186-5p
- hsa-miR-195-5p
- hsa-miR-197-3p
- hsa-miR-20a-5p
- hsa-miR-20b-3p
- hsa-miR-20b-5p
- hsa-miR-2114-5p
- hsa-miR-2116-3p
- hsa-miR-302a-3p
- hsa-miR-302b-3p
- hsa-miR-302c-3p
- hsa-miR-302d-3p
- hsa-miR-302e
- hsa-miR-3178
- hsa-miR-3187-3p
- hsa-miR-3187-5p
- hsa-miR-323a-5p
- hsa-miR-3622b-5p
- hsa-miR-3663-5p
- hsa-miR-372-3p
- hsa-miR-373-3p
- hsa-miR-3910
- hsa-miR-3945
- hsa-miR-3960
- hsa-miR-424-5p
- hsa-miR-4253
- hsa-miR-4435
- hsa-miR-4473
- hsa-miR-4479
- hsa-miR-4484
- hsa-miR-4485-5p
- hsa-miR-4635
- hsa-miR-4701-5p
- hsa-miR-4731-5p
- hsa-miR-4755-3p
- hsa-miR-4763-5p
- hsa-miR-497-5p
- hsa-miR-5089-5p
- hsa-miR-512-3p
- hsa-miR-5189-5p
- hsa-miR-519d-3p
- hsa-miR-520a-3p
- hsa-miR-520b-3p
- hsa-miR-520c-3p
- hsa-miR-520d-3p
- hsa-miR-520e-3p
- hsa-miR-520f-3p
- hsa-miR-520g-3p
- hsa-miR-520h
- hsa-miR-526b-3p
- hsa-miR-541-3p
- hsa-miR-548an
- hsa-miR-548s
- hsa-miR-5588-3p
- hsa-miR-5589-5p
- hsa-miR-588
- hsa-miR-612
- hsa-miR-6131
- hsa-miR-619-5p
- hsa-miR-624-5p
- hsa-miR-6506-5p
- hsa-miR-654-5p
- hsa-miR-6720-3p
- hsa-miR-6747-3p
- hsa-miR-6768-3p
- hsa-miR-6769a-5p
- hsa-miR-6769b-5p
- hsa-miR-6778-3p
- hsa-miR-6838-5p
- hsa-miR-6847-3p
- hsa-miR-6860
- hsa-miR-6862-5p
- hsa-miR-6894-3p
- hsa-miR-769-5p
- hsa-miR-8072
- hsa-miR-876-3p
- hsa-miR-92a-2-5p
- hsa-miR-93-5p
